# endoplasmic reticulum-Golgi intermediate compartment membrane

Organism: Bos taurus
Source: Gene Ontology annotations
Aspect: cellular component
Evidence codes: EXP inferred from experiment; IBA biological aspect of ancestor; IEA electronic annotation; ISS sequence or structural similarity

The lipid bilayer surrounding any of the compartments of the endoplasmic reticulum (ER)-Golgi intermediate compartment system.

Genes annotated directly (3):
- KDELR1 (KDEL endoplasmic reticulum protein retention receptor 1): located in, EXP PMID:8380600; IEA
- STING1 (stimulator of interferon response cGAMP interactor 1): is active in, IEA | located in, IEA; ISS
- TM6SF2 (transmembrane 6 superfamily member 2): is active in, IBA | located in, IEA

Genes annotated directly: located in, IEA (15):
- ASPSCR1 (ASPSCR1 tether for SLC2A4, UBX domain containing)
- ERGIC1 (endoplasmic reticulum-golgi intermediate compartment 1)
- ERGIC3 (ERGIC and golgi 3)
- G5E666
- LMAN1 (lectin, mannose binding 1)
- LMAN1L (lectin, mannose binding 1 like)
- MPPE1 (metallophosphoesterase 1)
- SEC22B (SEC22 homolog B, vesicle trafficking protein)
- TMED2 (transmembrane p24 trafficking protein 2)
- TMED3 (transmembrane p24 trafficking protein 3)
- TMED5 (transmembrane p24 trafficking protein 5)
- TMED7 (transmembrane p24 trafficking protein 7)
- TMED9 (transmembrane emp24 protein transport domain containing 9)
- VMA21 (vacuolar ATPase assembly factor VMA21)
- WHAMM (WASP homolog associated with actin, golgi membranes and microtubules)

Genes annotated directly: located in, ISS; IEA (11):
- STX5 (syntaxin 5)
- YIF1A (Yip1 interacting factor homolog A, membrane trafficking protein)
- PLPP3 (phospholipid phosphatase 3)
- TMED10 (transmembrane p24 trafficking protein 10)
- TMED1 (transmembrane p24 trafficking protein 1)
- SURF4 (surfeit 4)
- ZDHHC20 (zinc finger DHHC-type palmitoyltransferase 20)
- ATP6AP1 (ATPase H+ transporting accessory protein 1)
- LAMP5 (lysosomal associated membrane protein family member 5)
- STX17 (syntaxin 17)
- VMP1 (vacuole membrane protein 1)

Identifier: GO:0033116
Synonyms: ER-Golgi intermediate compartment membrane
Parent terms: is a bounding membrane of organelle; part of endoplasmic reticulum-Golgi intermediate compartment
